Organism: Homo sapiens
Source: Enrichr library ARCHS4 TFs Coexp
Set type: genes whose expression correlates most with the named gene across public RNA-seq samples
Resource: http://amp.pharm.mssm.edu/archs4

Genes (299):
PTPRG SPON1 NUMA1 PARM1 PATJ YAP1 ARAP2 TRPM5 DCDC2 COL4A4 NPR1 LIPG WDR86 SLC26A7 VPS13D CLDN16 APLP2 SPINT2 RRBP1 NOD1 NPNT SCX APOL1 AKAP13 UBR4
CDC50B TGM7 FNDC1 NOTCH2 ARHGAP31 FLNB NR3C2 UTRN CLDN1 SLC12A3 PRDM11 TOB2 MATN2 ZBTB7C MYO9A CDH1 FTH1P15 C16orf89 AHNAK POR ADAM7 DOCK9 ZBTB16 ATOH8 CLCNKB
ZHX3 ZBTB20 LRP2 MST1L TPCN1 RHEX CTNND1 PPP1R13B ITGA3 EPS8L2 ITPR3 ESYT3 HIRA JCAD HUWE1 RAMP3 TNS2 ARHGEF5 DDX17 LPCAT2 DEFB119 ADAMTS15 NIBAN2 AFF1 SLC22A6
CYP51A1P3 AGRN VEGFA HOMER2 GOLGA8B AIF1L FOXE1 SPAG11A OR2A9P ISM1 SPAG11B WDR72 PKHD1 TNS1 HEG1 SYNE2 ZNF804B GTF2I ATP1A1 DMXL1 TPO LRBA CMTM4 GPRC5C BIRC6
NPHS1 BCAM LCN8 MROH1 SLC26A4 SGMS2 OBSL1 PLPP3 SORBS2 OR2A1 PRKX TMC4 ATP11A KIAA1217 AKT2 GPRASP3P1 ITGAV AC108938.5 MACF1 CPQ ELSPBP1 SLC5A3 PLXNB2 TSHR MECOM
KCNQ1 DOCK1 GLIS3 PTPRB TBX3 WDFY3 BMP8A HOXD4 GPX3 KIRREL1 CRYGN COL4A3 NFAT5 IRS1 DGKI SLC35F5 SLC20A2 FLT4 ENTREP1 IVD SNX1 HOXD3 LAMA5 SCNN1A UMOD
SLC5A5 BLTP1 SLC22A12 MROH2A MUC15 TANC1 AGTR2 TRIB1 HOXD8 CUBN TGFA COL18A1 PKHD1L1 PLXNB1 RP11-216L13.16 AMOTL2 ST3GAL1 SPRING1 CGNL1 TFCP2L1 RBPMS IER5L SLCO2A1 GGT3P FCGBP
LRIG3 LRP4 DUOX1 SMAD6 PLA2R1 SASH1 FTH1P2 KIF13B SBF1 SAMD11 USP54 ARHGEF17 SORD TRMT9B ENPP3 PKP4 ID1 DEFB118 ARHGEF34P ALS2CL RAPH1 ARHGEF28 CLDN3 ELOA3P HOXB6
MPRIP PKD1P5 ATP6V1B1 PLEKHH1 LAMB2 AFAP1L2 IGFBP7 PDE8B TNS3 ATP13A4 FARP1 CRYBG3 SNED1 CLIP4 CAV2 RGL3 KIAA1671 SPG11 SLC34A1 TMEM72 RAPGEF3 LTBP2 LCN10 NID2 SLC5A8
ATP8A1 RALGAPA2 KIF12 ARHGEF12 ITGA9 FKBP5 DEPTOR CREB3L2 ID4 CYBRD1 LAMC1 CTD-2182N23.1 HECTD1 SDC2 FGFRL1 SLA CALR FZD1 ARFGEF2 KCNJ16 TMT1A COL9A3 KCNJ1 FRAS1 LCN12
IL6ST MET ARHGAP5 RAP1GAP SIPA1L3 SEMA3D DUOXA1 TMEM245 SLC12A1 IYD LONRF3 ADGRL2 SLC4A9 UNC5C CDH16 VSTM4 CFLAR SPTBN1 THSD4 SLC25A29 NPHS2 IGFBP3 STARD13 AQP2 RBM47
MTCH1 DIO1 ATP13A3 COL23A1 INPP5J ARHGAP29 PTPRM LCN6 MYO5B PAX2 PATE1 DUOX2 ARVCF BHLHE41 CYS1 FAT4 LIFR NKX2-1 LAMB1 CEBPD ADAMTS9 SYNE1 ACADL OGDHL

Gene set: PAX8 human tf ARCHS4 coexpression
